Signature: Breast_Parker09_1918genes_IntrinsicGenes_Compilation
Species: Homo sapiens
Database: GeneSigDB
Description: Supplementary Table 5. Compilation of Microarray Intrinsic Genes and PCR Genes
Tissue: Breast
Study organism: Human
Platform: multiple platforms
Source paper: PMID 19204204, SupplementaryTable51

Genes (1734):
ABAT, ABCC11, ABCC3, ABCD3, ABCF2, ABLIM1, ACAA2, ACAD11, ACADM, ACADSB, ACADVL, ACAT1, ACBD4, ACO2, ACOT1, ACOT4, ACOT7, ACOX2, ACSL1, ACSS1, ACSS2, ACTA1, ACTB, ACTC1, ACTG2,
ACTL8, ACTR3B, ADAM15, ADAM33, ADAM9, ADAMDEC1, ADGRA3, ADGRB2, ADGRG1, ADGRL2, ADH1B, ADIRF, ADPRHL1, ADRA2A, ADRA2C, ADRM1, ADSL, AFDN, AFF3, AGL, AGO2, AGO4, AGR2, AGR3, AGT,
AGXT, AHNAK, AHR, AIFM1, AK2, AK3, AK5, AKAP1, AKR1A1, AKR1C2, AKR7A2, AKR7A3, AKT3, ALCAM, ALDH1A1, ALDH1A2, ALDH3A2, ALG5, ALG8, AMFR, AMPD2, AMZ2, ANAPC11, ANG, ANK3,
ANKRD22, ANKRD27, ANKRD50, ANLN, ANP32E, ANXA1, ANXA3, ANXA7, ANXA9, AOC3, AP2S1, AP3M2, AP4M1, APBB2, APH1B, APMAP, APOBEC3B, APOD, APPL2, AQP1, AQP3, AQP7, AR, AREG, ARF1,
ARFRP1, ARHGAP35, ARHGDIB, ARL2BP, ARL6IP1, ARMC1, ARMCX2, ARNT2, ARPC1B, ARPC5, ARPC5L, ARSA, AS3MT, ASAH1, ASB9, ASF1A, ASH2L, ASPHD1, ASPM, ASPN, ASS1, ATAD2, ATAD5, ATF5, ATOSA,
ATOX1, ATP2B1, ATP2C2, ATP5IF1, ATP5MC1, ATP5PO, ATP6AP1, ATP6V0A4, ATP6V0B, ATP6V1B1, ATP6V1B2, ATP6V1G1, ATP7B, ATP8A1, ATXN10, AURKA, AVEN, B3GNT5, B4GALT1, BACE2, BAG1, BAG4, BAHCC1, BAMBI, BCAM,
BCAS1, BCL11A, BCL2, BCL2A1, BCL2L14, BECN1, BEST4, BEX1, BEX2, BEX3, BFSP1, BIK, BIRC2, BIRC5, BIVM, BLVRA, BMERB1, BMI1, BMP4, BMP7, BOC, BRCA1, BRF2, BRI3, BRI3BP,
BRME1, BSDC1, BSPRY, BST2, BTF3, BTG2, BTG3, BTN2A2, BTN3A3, BUB1, BUB3, BUD13, BZW1, C11orf24, C11ORF48, C14orf132, C18ORF21, C19orf53, C1orf198, C3orf18, C3orf52, C4A, C4B, C8orf33, C8orf34,
C8orf44, CA11, CA12, CA2, CA8, CACNA1G, CACYBP, CALB1, CALCA, CALCOCO2, CALHM6, CALM1, CALML4, CALML5, CALU, CAMK2N1, CAND2, CANX, CAP2, CAPN12, CAPN13, CAPN3, CAPN6, CARD14, CARTPT,
CASP1, CASP3, CASP7, CAV1, CAV2, CBLN4, CBR1, CBR3, CBR4, CBS, CCDC43, CCDC73, CCDC77, CCDC88B, CCDC91, CCK, CCL14, CCL18, CCL24, CCNB1, CCNB2, CCND1, CCNE1, CCNH, CD36,
CD38, CD3D, CD4, CD58, CD59, CD68, CD79A, CDC123, CDC20, CDC42BPA, CDC42EP4, CDC6, CDCA5, CDCA7, CDCA8, CDH1, CDH3, CDK2, CDK2AP1, CDK6, CDK7, CDKN1B, CDKN1C, CDKN2A, CDKN2D,
CDKN3, CDO1, CDT1, CDV3, CEACAM5, CEBPG, CELSR1, CELSR2, CENPA, CENPE, CENPF, CENPM, CENPN, CENPS, CENPU, CEP350, CEP55, CEP68, CERS2, CES2, CETN3, CFB, CFLAR, CGA, CGN,
CGNL1, CHAF1B, CHCHD2, CHCHD5, CHGB, CHI3L1, CHI3L2, CHKA, CHMP2B, CHODL, CHRDL2, CHST2, CHURC1, CIB2, CIDEC, CIRBP, CIT, CITED2, CITED4, CKLF, CKMT1A, CKMT1B, CKS2, CLDN23, CLDN3,
CLDN4, CLDN7, CLDN8, CLGN, CLIC6, CLIP4, CLN5, CLNS1A, CLP1, CLTC, CLU, CMAS, CMC2, CMSS1, CMTM6, CMTM7, CNIH1, CNIH4, CNKSR3, CNN1, CNN3, CNOT10, CNOT2, CNOT7, CNP,
CNTNAP1, CNTNAP2, COASY, COL11A1, COL11A2, COL17A1, COL4A5, COL6A3, COL9A1, COL9A3, COLEC12, COMMD10, COMMD4, COMMD5, COPA, COPS7B, COQ2, CORO6, COX14, COX17, COX20, COX5A, COX6A1, COX6C, COX7A2,
COXFA4L3, CP, CPA3, CPAMD8, CPB1, CPEB3, CPEB4, CPSF3, CRABP1, CRABP2, CRAT, CREB3L4, CRIP1, CRYAB, CRYBG1, CRYZ, CSE1L, CSK, CSRP1, CSRP2, CST6, CSTB, CTAG2, CTBP2, CTDSPL,
CTNNA1, CTNNAL1, CTNND2, CTPS1, CTSA, CTSH, CTSK, CTSS, CTSV, CTTN, CUL1, CX3CL1, CXCL1, CXCL9, CXXC4, CXXC5, CYB561, CYB5A, CYB5D2, CYB5R1, CYBRD1, CYC1, CYFIP2, CYP2A13, CYP2A7,
CYP4X1, CYRIB, DACH1, DAP3, DAPP1, DAZAP2, DBF4, DBI, DBN1, DBNDD2, DCPH1, DCPS, DCUN1D5, DDB1, DDHD2, DDX17, DEF6, DEGS1, DGAT2, DGKI, DGUOK, DHCR7, DHRS7, DHRS7B, DIDO1,
DIO1, DIP2B, DIRC1, DLK1, DLX5, DMD, DNAJA4, DNAJC1, DNAJC12, DNAJC15, DNAJC19, DNALI1, DNMT1, DNMT3L, DNPH1, DOK4, DPT, DPYSL2, DQX1, DRC9, DSC2, DSG2, DSP, DST, DTL,
DUSP14, DUSP23, DUSP4, DUSP6, DVL1, DXO, DYNLL2, DYRK4, E2F1, E2F5, EAF2, EBNA1BP2, ECE1, ECHDC1, ECHDC2, ECHDC3, ECSIT, EDNRB, EEF1A2, EFHC1, EFNA4, EFNB2, EFS, EFTUD2, EGFR,
EGLN3, EIF4A3, EIF4EBP1, EIF4G1, EIF4G3, ELAC1, ELAPOR1, ELF3, ELL2, ELL3, ELOVL5, EMC8, EMG1, EMSY, EN1, ENAH, ENC1, ENDOD1, ENKD1, ENOX1, ENPP5, ENTPD6, ENY2, EPAS1, EPB41,
EPHX2, EPN3, EPOR, EPYC, ERBB2, ERLIN2, ESF1, ESR1, ETFA, ETFB, EXO1, EXOSC9, EXT2, EZH2, F11R, F2R, F2RL1, F9, FA2H, FAAH, FAAH2, FABP3, FABP4, FABP7, FADD,
FADS2, FAH, FAM107B, FAM110A, FAM111A, FAM117A, FAM120A, FAM216A, FAM222B, FAM241A, FAM3A, FAM3B, FAM3C, FANCA, FANCE, FASN, FAXDC2, FBL, FBLN2, FBP1, FBRS, FBXL20, FBXO16, FBXO17, FBXO25,
FCGBP, FCRL5, FDXR, FECH, FEM1B, FGF12, FGF13, FGFR1, FGFR2, FGFR4, FGG, FHL1, FHOD1, FIRRM, FJX1, FKBP11, FLNB, FLOT2, FLT1, FMO5, FMOD, FN1, FOLR1, FOSB, FOXA1,
FOXA3, FOXC1, FOXD1, FOXP1, FTO, FUBP1, FUCA1, FXYD3, FXYD6, FYCO1, FZD1, FZD10, FZD6, FZD7, FZD8, FZD9, GABARAPL2, GABRE, GABRP, GAD1, GALE, GALNT10, GALNT14, GALNT2, GALNT3,
GALNT7, GAMT, GAPDH, GARS1, GART, GAS2L1, GATA3, GATM, GBA1, GCAT, GDAP2, GDI2, GFRA1, GFUS, GGA1, GGH, GINS3, GJB1, GKAP1, GLCCI1, GLDC, GLG1, GLUD1, GNAS, GNB4,
GNPNAT1, GNS, GOT2, GPATCH1, GPD1, GPI, GPR160, GPRC5C, GPSM2, GPT, GPT2, GPX3, GPX4, GPX7, GRB14, GRB7, GRIA1, GRIA2, GSC, GSE1, GSK3B, GSN, GSTA2, GSTA4, GSTK1,
GSTM1, GSTM2, GSTM3, GSTM4, GSTP1, GSTT1, GTF2H2, GTF2IP1, GTF3A, GTPBP3, GTPBP4, GULP1, GUSB, GYG1, H1-0, H1-2, H19, H2AC15, H2AC6, H2AC8, H2AZ1, H2AZ2, H2BC10, H2BC11, H2BC12L,
H2BC13, H2BC14, H2BC17, H2BC21, H2BC3, H2BC5, H2BC6, H3-3B, H3-7, HACL1, HAGH, HAPSTR1, HBG1, HCFC1R1, HDAC2, HDC, HEATR3, HEATR6, HEBP1, HEXIM1, HINT1, HIPK2, HK1, HM13, HMBOX1,
HMGB3, HMGCS2, HNRNPDL, HOXA5, HOXA7, HOXB2, HOXB5, HOXB6, HOXB7, HOXC10, HOXC13, HOXC9, HOXD3, HPN, HPS3, HSD17B2, HSD17B4, HSF1, HSF2, HSPA14, HSPA2, HSPB8, HSPBP1, HTATIP2, ICMT,
ID4, IDH2, IDS, IFI27, IFI44, IFI6, IFIT1, IFIT5, IFITM1, IFRD1, IFT88, IGBP1, IGF1, IGF2, IGFALS, IGFBP2, IGFBP5, IGFBP6, IGLL1, IL13RA1, IL17B, IL23A, IL6ST, ILF2, IMP3,
IMPA2, INAVA, ING2, INHBA, INHBB, INPP4B, INSM1, INTS4, IPPK, IQCE, IQCN, IQGAP2, IRF4, IRS1, IRX4, ISCA2, ISG15, ISG20, ITGA2, ITGA7, ITGB1BP1, ITGB4, ITM2A, ITM2C, ITPRID2,
JADE2, JAKMIP1, JCHAIN, JMJD4, JPT1, JPT2, JUP, KAT6A, KATNA1, KCNC2, KCNK1, KCNN4, KCNS3, KCTD1, KCTD15, KCTD3, KDELR2, KDELR3, KIF13B, KIF23, KIF24, KIF2C, KIN, KIT, KL,
KLF4, KLHL42, KLK10, KLK5, KLK6, KLK7, KLK8, KPNA1, KPNA6, KRAS, KREMEN2, KRT13, KRT14, KRT15, KRT17, KRT18, KRT18P17, KRT19, KRT23, KRT37, KRT5, KRT6A, KRT6B, KRT7, KRT8,
KRT8P12, KYNU, LAD1, LAMA3, LAMA5, LAMB3, LAMP5, LAPTM4B, LAPTM5, LARP6, LAX1, LBP, LBR, LCE1C, LCORL, LDHB, LDLRAD4, LEPROTL1, LETMD1, LFNG, LGALS2, LGALS9, LGR6, LIFR, LIG3,
LIMA1, LIMD2, LIPH, LMAN2L, LMO7, LNX1, LONP2, LPGAT1, LPL, LRBA, LRIG1, LRP8, LRRC17, LRRFIP1, LSM1, LTB, LTF, LXN, LY6D, LYN, LYPLA1, LZTS1, MACIR, MACROH2A1, MAD2L1,
MAEL, MAF, MAFG, MAGEA12, MAGEA3, MAGEA4, MAGED2, MAGI3, MAL2, MALAT1, MAN2B1, MAN2C1, MAOA, MAOB, MAP1B, MAP2K4, MAP9, MAPK3, MAPK8IP2, MAPT, MARCO, MAST4, MB, MBNL2, MBOAT2,
MCCC2, MCM2, MCM3, MDM2, MED10, MELK, MEOX1, MESP1, METRN, MFAP2, MFAP3L, MFAP4, MFGE8, MGAT4B, MGLL, MGRN1, MGST1, MGST2, MIB2, MID1, MIEN1, MINDY1, MKI67, MKNK2, MLF1,
MLLT11, MLPH, MMP1, MMP11, MMP14, MMP15, MMP7, MN1, MNAT1, MND1, MORC2, MORC4, MPHOSPH6, MRAS, MREG, MRFAP1, MRPL14, MRPL15, MRPL27, MRPL34, MRPL43, MRPL45, MRPL48, MRPL58, MRPL9,
MRPS14, MRPS15, MRPS17, MRPS18B, MRPS21, MRPS25, MRPS31, MRPS6, MRTFB, MS4A1, MSH2, MSH3, MSMB, MST1, MSX2, MT1X, MTA1, MTA3, MTARC1, MTCH1, MTFR2, MTHFD1, MTMR2, MTMR6, MTSS1,
MUC1, MUC15, MUC20, MUM1, MX1, MXI1, MYB, MYBL1, MYBL2, MYC, MYCL, MYDGF, MYH9, MYO10, MYO18A, MYO5C, MYO6, NAIP, NANS, NAPRT, NARF, NARS2, NAT1, NAT2, NAV2,
NDC80, NDE1, NDP, NDRG2, NDUFA7, NDUFB1, NDUFB10, NDUFB2, NDUFB5, NDUFB6, NDUFC2, NEBL, NEDD4L, NEK2, NEK4, NEK6, NELL2, NEURL1, NFE2L3, NFIA, NFIB, NFIX, NFKBIZ, NHERF1, NIBAN1,
NINJ1, NIPSNAP3A, NLRP2, NME1, NME4, NMI, NOP53, NPAS2, NPDC1, NPEPPS, NPNT, NPY, NPY1R, NQO1, NRAS, NRBF2, NREP, NRG1, NRIP1, NSD3, NT5DC2, NTF3, NTN4, NUCB2, NUDCD1,
NUDT15, NUDT5, NUDT6, NUF2, NUMA1, NXPE3, OCIAD2, OCLN, ODF2, OFD1, OGFRL1, OGT, OLFM1, OMD, OPLAH, ORMDL3, OS9, OSBPL3, OSR2, OSTF1, OXCT1, P2RY10, P2RY2, PADI2, PAGR1,
PAM, PAPSS2, PAQR4, PARD6A, PARP1, PARP9, PAXIP1, PBK, PBX1, PBX3, PCDHA6, PCDHB11, PCDHB16, PCDHB2, PCM1, PCNA, PCSK1, PDCD1, PDCD10, PDCD4, PDCD5, PDE4B, PDGFRA, PDHA1, PDIA4,
PDK3, PDK4, PDSS1, PDXDC1, PDXK, PEA15, PEBP1, PEG10, PEMT, PER2, PERP, PEX1, PFDN2, PFDN5, PFKFB3, PGCKA1, PGM1, PGR, PHB2, PHGDH, PHYH, PIEZO1, PIGT, PIK3R1, PIK3R3,
PIM2, PIP, PIP5K1A, PIR, PISD, PITPNA, PITPNC1, PKIB, PLAAT1, PLAAT4, PLAC8, PLAT, PLCB1, PLCXD1, PLEK2, PLEKHH3, PLK2, PLOD1, PLOD2, PLPP3, PLPP5, PLSCR1, PLXNB1, PLXND1, PNKD,
PNLIPRP2, PNMA3, PNPLA3, PNPLA4, POLB, POLR2F, POLR2H, POLR3E, POMC, PON3, POP4, POP7, POSTN, PPARG, PPFIA1, PPFIBP2, PPHLN1, PPIF, PPIL1, PPM1H, PPOX, PPP1R15A, PPP1R16A, PPP1R3C, PPP2CB,
PPP2R2D, PPP2R5A, PPP6C, PRAME, PRC1, PRDX1, PRDX4, PREP, PRKAB2, PRKACB, PRKCI, PRKX, PRLR, PRNP, PROSER1, PRPF18, PRPSAP1, PRR13, PRSS12, PRSS16, PRSS23, PRSS33, PSD3, PSMA3, PSMA7,
PSMB1, PSMB10, PSMB4, PSMC5, PSMC6, PSMD12, PSMD3, PSPH, PTEN, PTGER3, PTHLH, PTK6, PTK7, PTMS, PTN, PTPN4, PTPN7, PTPRF, PTPRK, PTPRM, PTPRN2, PTPRT, PTRH2, PTS, PTTG1,
PUM3, PURB, PVALB, PXDNL, PXMP2, PYCARD, PYCR1, PYGM, QDPR, QPRT, QSOX1, RAB11FIP1, RAB11FIP4, RAB11FIP5, RAB13, RAB14, RAB27A, RAB2A, RAB30, RAB31, RAB34, RAB35, RAB39B, RAB3A, RAB3IP,
RAB4B, RAB6A, RAB9A, RABEP1, RABGAP1L, RABL6, RACGAP1, RACK1, RAD17, RAD51, RAD51AP1, RAD52, RAD54L, RALGPS1, RALGPS2, RANBP1, RANBP6, RAP1GAP, RAPGEF3, RARA, RARRES1, RB1CC1, RBBP7, RBBP8, RBM38,
RBM8A, RBP4, RBX1, RCC1, RDX, REEP5, REEP6, REG1A, RELB, REPIN1, REPS2, RERG, RESF1, RETREG1, RFC3, RFC4, RGL2, RGS10, RGS5, RHBDL2, RIBC2, RIC8A, RIDA, RIGI, RIT1,
RLN2, RNF135, RNF141, RNF43, RNF7, ROPN1, RPA3, RPL10, RPL11, RPL15, RPL19, RPL23A, RPL26, RPL27A, RPL29, RPL36, RPL36AL, RPS16, RPS23, RPS29, RPS4Y1, RRAGA, RRAGD, RRM1, RRM2,
RSF1, RSU1, RTF2, RTL6, RTN4IP1, S100A1, S100A10, S100A11, S100A14, S100A16, S100A8, S100A9, S100P, SAE1, SALL2, SAR1A, SAR1B, SAT1, SCCPDH, SCD, SCIN, SCML1, SCNN1A, SCPEP1, SCRIB,
SCRN1, SCUBE2, SDC1, SDC2, SDCCAG8, SDHA, SEC11C, SEC61G, SELENBP1, SELENOW, SEM1, SEMA3B, SEMA3C, SENP3, SERINC1, SERP1, SERPINA3, SERPINA5, SERPINB5, SERPINH1, SFRP1, SGCD, SGCE, SH3BGRL, SHC1,
SHC2, SHROOM3, SIAH2, SIGLEC12, SINHCAF, SIT1, SKIC8, SLC11A2, SLC12A9, SLC13A3, SLC16A2, SLC16A6, SLC18B1, SLC19A2, SLC1A1, SLC1A2, SLC20A1, SLC20A2, SLC24A3, SLC25A16, SLC25A29, SLC25A4, SLC27A2, SLC27A5, SLC39A4,
SLC39A6, SLC3A2, SLC40A1, SLC41A3, SLC44A2, SLC49A3, SLC4A3, SLC5A6, SLC6A4, SLC7A6, SLC7A6OS, SLC9A7, SLFN5, SLITRK6, SLPI, SMAD2, SMAD4, SMARCE1, SMCHD1, SMDT1, SMIM14, SMIM19, SMO, SMOC2, SMPD3,
SMR3A, SMU1, SNED1, SNF8, SNPH, SNRPB2, SNRPD1, SNRPD3, SNRPG, SNRPN, SNX1, SNX7, SOBP, SOD2, SORBS2, SORCS1, SOX4, SOX9, SP110, SPACA9, SPAG5, SPART, SPDEF, SPEG, SPG7,
SPINT2, SPMIP5, SPTAN1, SPTSSA, SQLE, SQOR, SREBF1, SRI, SRP72, SRPK1, SSR4, ST3GAL4, ST6GALNAC2, STARD3, STARD3NL, STARD7, STAT1, STAT4, STAT6, STC1, STC2, STEAP2, STK24, STK38, STMN1,
STOM, STT3A, STX1A, STX3, STX5, STX7, STYX, SUGT1, SUMF1, SUV39H2, SVEP1, SYCP2, SYNGR1, SYT17, SYTL2, TAF1B, TAGLN2, TANC2, TAP1, TARBP1, TARS1, TASOR2, TATDN1, TBC1D14, TBCA,
TBL1XR1, TBPL1, TBX1, TBX3, TCAP, TCEA3, TCEAL1, TCEAL4, TCEAL5, TCF12, TCF3, TCF7L1, TCF7L2, TCN1, TCP1, TDRD7, TENT4B, TENT5C, TESK2, TFAP2B, TFAP2C, TFCP2L1, TFF1, TFF3, TFPI2,
TFRC, TGFB2, TGFBR2, TGFBR3, THAP11, THAP12, THRB, THSD4, THYN1, TIMELESS, TIMM9, TIMP3, TIPIN, TK1, TLE2, TLE3, TLR5, TLR7, TM4SF1, TM4SF18, TM9SF2, TMA7, TMC6, TMEM101, TMEM121,
TMEM126A, TMEM131L, TMEM132A, TMEM135, TMEM139, TMEM141, TMEM14A, TMEM186, TMEM25, TMEM268, TMEM45B, TMEM65, TMPRSS5, TMSB10, TMT1A, TNC, TNFRSF17, TNFRSF21, TNFSF4, TNNI2, TNS1, TOB1, TOM1L1, TOMM7, TOP1MT,
TOP2A, TOP2B, TP53, TP53BP2, TP53INP1, TPD52, TPD52L1, TPM1, TRAF2, TRAF4, TRAM1, TRAPPC2, TRAPPC4, TRH, TRIM17, TRIM2, TRIM24, TRIM29, TRMT1, TRPS1, TRPV6, TSC22D1, TSG101, TSHZ2, TSPAN12,
TSPAN13, TSPAN31, TSPAN7, TSPAN9, TSPO, TTC12, TTK, TTLL12, TTLL4, TTYH1, TTYH3, TUBB3, TULP3, TUSC3, TUT4, TWF1, TXN, TXNIP, TYMS, TYW1, TYW2, UBE2C, UBE2D3, UBE2E3, UBE2T,
UBE2Z, UBL5, UBN1, UCHL1, UCHL3, UCN, UGT2B15, UGT2B7, UNC13D, UNG, USP32, UTP20, VAMP8, VAPA, VAV1, VAV3, VCL, VCX, VDAC2, VEGFA, VEGFD, VGLL1, VPS37B, VSX1, VWA1,
VWF, WASF3, WASHC5, WDR26, WDR59, WDR6, WFDC2, WIPF2, WNT3, WNT5A, WNT6, WSB2, WWP1, WWP2, XBP1, XPO4, XRN2, XYLT2, YBX1, YBX2, YBX3, YIF1A, YPEL3, YWHAZ, ZBED3,
ZBTB4, ZCRB1, ZDHHC13, ZDHHC14, ZDHHC5, ZEB2, ZFHX4, ZFP36L2, ZFTRAF1, ZFX, ZFYVE21, ZHX1, ZNF133, ZNF165, ZNF217, ZNF236, ZNF24, ZNF318, ZNF432, ZNF462, ZNF516, ZNF532, ZNF552, ZNF606, ZNF614,
ZNF639, ZNF649, ZNF688, ZNF7, ZNF706, ZNF783, ZNFX1, ZNHIT3, ZSCAN18
